# inositol hexakisphosphate 5-kinase activity

Organism: Homo sapiens
Source: miEAA, miRPathDB GO Molecular function mature

microRNAs (1):
hsa-miR-361-3p
